GO term: farnesyl diphosphate metabolic process
Species: Aspergillus nidulans FGSC A4
Database: Gene Ontology annotations
Description: The chemical reactions and pathways involving farnesyl diphosphate, an intermediate in carotenoid, sesquiterpene, squalene and sterol biosynthesis, as well as a substrate in protein farnesylation.
Identifier: GO:0045338
Synonyms: farnesyl diphosphate metabolism
Parent terms: is a phospholipid metabolic process; is a terpenoid metabolic process
Child terms with annotated genes: trans, trans-farnesyl diphosphate biosynthetic process (3)
Aspect: biological process
Evidence codes: IBA biological aspect of ancestor; IEA electronic annotation

Genes annotated directly (1):
- erg9 (bifunctional farnesyl-diphosphate farnesyltransferase/squalene synthase): involved in, IBA; IEA

Further genes annotated to more specific terms (3):
- ANIA_10340 (trans-hexaprenyltranstransferase)
- erg20 (bifunctional (2E,6E)-farnesyl diphosphate synthase/dimethylallyltranstransferase)
- idi1 (isopentenyl-diphosphate delta-isomerase IDI1)
